# receptor ligand activity

Organism: Homo sapiens
Source: Gene Ontology annotations
Aspect: molecular function
Further genes annotated only to more specific terms: 384
Evidence codes: IBA biological aspect of ancestor; IC inferred by curator; IDA direct assay; IEA electronic annotation; IMP mutant phenotype; IPI physical interaction; ISS sequence or structural similarity; NAS non-traceable author statement; TAS traceable author statement

The activity of a gene product that interacts with a receptor to effect a change in the activity of the receptor. Ligands may be produced by the same cell that expresses the receptor. Ligands may also be expressed at the plasma membrane of an adjacent cell (e.g. Notch ligands) or be secreted and diffuse extracellularly from their point of origin to the receiving cell (e.g. interleukins).

Genes annotated directly (129):
- ADM (adrenomedullin): enables, IDA (has input MRGPRX2) PMID:34789875; IEA
- AGRN (agrin): enables, IMP (part of chondrocyte differentiation; part of cell surface receptor signaling pathway; occurs in articular chondrocyte; occurs in extracellular matrix; has input DAG1) PMID:26290588
- AGT (angiotensinogen): enables, IDA (part of angiotensin-activated signaling pathway) PMID:24296617
- ANG (angiogenin): enables, IDA (part of signal transduction; has input PLXNB2; directly positively regulates signaling receptor activity) PMID:29100074
- ANGPT1 (angiopoietin 1): enables, IDA (has input TEK) PMID:16895971; IDA (part of positive regulation of coagulation; has input THBD; directly negatively regulates signaling receptor activity) PMID:29323190
- ANGPT2 (angiopoietin 2): enables, IDA (has input TEK; directly negatively regulates transmembrane receptor protein kinase activity) PMID:17054925; IDA (has input TEK; directly positively regulates transmembrane receptor protein kinase activity) PMID:17054925; IDA (part of angiogenesis; part of Tie signaling pathway; directly positively regulates transmembrane receptor protein kinase activity) PMID:17054925; IDA (has input TEK) PMID:17054925; 1 more
- ANGPT4 (angiopoietin 4): enables, IDA (part of angiogenesis; part of Tie signaling pathway; has input TEK; directly positively regulates transmembrane receptor protein kinase activity) PMID:15284220
- APOA1 (apolipoprotein A1): enables, IDA (part of cellular response to lipoprotein particle stimulus; has input TREM2; directly positively regulates transmembrane signaling receptor activity) PMID:27477018
- APOA2 (apolipoprotein A2): enables, IDA (part of cellular response to lipoprotein particle stimulus; has input TREM2; directly positively regulates transmembrane signaling receptor activity) PMID:27477018
- APOB (apolipoprotein B): enables, IDA (part of cellular response to lipoprotein particle stimulus; has input TREM2; directly positively regulates transmembrane signaling receptor activity) PMID:27477018; IDA (occurs in extracellular region; directly positively regulates lipoprotein particle receptor activity) PMID:9633939
- APOE (apolipoprotein E): enables, IDA (part of cellular response to lipoprotein particle stimulus; has input TREM2; directly positively regulates transmembrane signaling receptor activity) PMID:27477018
- APP (amyloid beta precursor protein): contributes to, IDA (part of positive regulation of synaptic transmission, cholinergic; occurs in synaptic cleft; directly positively regulates acetylcholine-gated monoatomic cation-selective channel activity) PMID:33239400 | enables, IDA (occurs in early endosome membrane) PMID:16174740; IDA (part of cellular response to amyloid-beta; occurs in extracellular region; has input TREM2; directly positively regulates transmembrane signaling receptor activity) PMID:29518356
- AREG (amphiregulin): enables, IDA PMID:8702723; IEA
- BAG6 (BAG cochaperone 6): enables, IDA PMID:18852879
- BTC (betacellulin): enables, IDA PMID:12399441; TAS PMID:8144591; IDA PMID:9168114; IEA
- C1QTNF8 (C1q and TNF related 8): enables, IDA PMID:24014093; IBA
- C3 (complement C3): enables, IDA (has input CR2; directly positively regulates complement receptor activity) PMID:21527715
- CCL11 (C-C motif chemokine ligand 11): enables, IDA PMID:11425309
- CCL24 (C-C motif chemokine ligand 24): enables, IDA PMID:11425309
- CCL26 (C-C motif chemokine ligand 26): enables, IDA PMID:11425309
- CD274 (CD274 molecule): enables, IDA (part of negative regulation of T cell receptor signaling pathway; part of negative regulation of T cell activation; has input PDCD1; directly positively regulates non-membrane spanning protein tyrosine kinase activity) PMID:26602187; IDA (has input PDCD1; part of negative regulation of CD8-positive, alpha-beta T cell activation; part of negative regulation of T cell mediated immune response to tumor cell) PMID:28813410; IDA (has input PDCD1; part of negative regulation of CD8-positive, alpha-beta T cell activation; part of negative regulation of T cell mediated immune response to tumor cell) PMID:28813417; IBA
- CD48 (CD48 molecule): enables, IDA (part of natural killer cell activation; has input CD244) PMID:27249817; IBA
- CD58 (CD58 molecule): enables, IDA PMID:17344209; IBA
- CD70 (CD70 molecule): enables, IMP (has input CD27) PMID:28011863; IMP (has input CD27) PMID:28011864; IDA (has input CD27) PMID:8387892; IBA; 1 more
- CD72 (CD72 molecule): enables, IDA (occurs in B cell; occurs in plasma membrane; has input CD5) PMID:1711157
- CD80 (CD80 molecule): enables, IDA (has input CD28; part of positive regulation of T cell receptor signaling pathway) PMID:11279501; IDA (has input CTLA4) PMID:11279502; IDA (part of positive regulation of T cell receptor signaling pathway; has input CD28; directly positively regulates transmembrane signaling receptor activity) PMID:12196291; IDA (directly positively regulates coreceptor activity) PMID:24845157; 3 more
- CD86 (CD86 molecule): enables, IDA (has input CD28; part of positive regulation of T cell receptor signaling pathway) PMID:11279501; IDA (has input CTLA4) PMID:11279501; IDA (part of positive regulation of T cell receptor signaling pathway; has input CD28; directly positively regulates transmembrane signaling receptor activity) PMID:12196291; IDA (directly positively regulates coreceptor activity) PMID:24845157; 2 more
- CLEC2B (C-type lectin domain family 2 member B): enables, IDA (part of NK T cell activation; directly positively regulates transmembrane signaling receptor activity) PMID:17057721; IBA
- CLU (clusterin): enables, IDA (part of amyloid-beta clearance; has input TREM2; directly positively regulates transmembrane signaling receptor activity) PMID:27477018
- CR2 (complement C3d receptor 2): enables, IDA (part of immunoglobulin production; has input FCER2; directly positively regulates low-affinity IgE receptor activity) PMID:1386409
- CTSG (cathepsin G): enables, IDA PMID:15210802
- CXCL13 (C-X-C motif chemokine ligand 13): enables, IDA PMID:11554781
- DLL1 (delta like canonical Notch ligand 1): enables, IDA (has input NOTCH1; part of Notch signaling pathway; causally upstream of positive regulation of gene expression) PMID:23839946; IEA
- DLL4 (delta like canonical Notch ligand 4): enables, IDA (has input NOTCH1; part of Notch signaling pathway; causally upstream of positive regulation of gene expression) PMID:23839946; IEA
- EFNA1 (ephrin A1): enables, IDA (part of negative regulation of cell adhesion mediated by integrin; part of ephrin receptor signaling pathway; occurs in focal adhesion; has input EPHA2; directly positively regulates ephrin receptor activity) PMID:10655584; IDA (part of ephrin receptor signaling pathway; occurs in plasma membrane; has input EPHA3; directly positively regulates ephrin receptor activity) PMID:12794130; IDA PMID:19525919
- EFNA5 (ephrin A5): enables, IDA (has input EPHA3) PMID:11870224; IDA (has input EPHA5) PMID:7748564; IEA
- EFNB2 (ephrin B2): enables, IDA (part of angiogenesis) PMID:12734395; IDA (has input EPHB4; part of ephrin receptor signaling pathway) PMID:16867992; IDA (has input EPHA4; directly positively regulates ephrin receptor activity) PMID:19836338; IDA (part of angiogenesis; has input EPHB4; directly positively regulates ephrin receptor activity) PMID:22555806
- EGF (epidermal growth factor): enables, IDA PMID:11336639; IEA
- EREG (epiregulin): enables, IDA PMID:28783046; IDA PMID:9556621; IEA
- F2 (coagulation factor II, thrombin): enables, IDA (part of negative regulation of blood coagulation; has input THBD; directly positively regulates signaling receptor activity) PMID:10761923
- FGL1 (fibrinogen like 1): enables, IDA (part of negative regulation of T cell activation) PMID:35761082; IDA (part of negative regulation of T cell receptor signaling pathway; part of negative regulation of T cell activation; occurs in professional antigen presenting cell; occurs in plasma membrane; has input LAG3) PMID:40101708; IBA
- GAS6 (growth arrest specific 6): enables, IDA PMID:15184064; IDA (has input MERTK) PMID:20103767; IBA; IEA
- GCG (glucagon): enables, TAS; IEA
- GPNMB (glycoprotein nmb): enables, IMP (part of cell-cell signaling) PMID:19350579
- GPR15LG (G protein-coupled receptor 15 ligand): enables, IDA PMID:28900043; IEA
- GREM1 (gremlin 1, DAN family BMP antagonist): enables, IBA; IEA; ISS PMID:9660951
- HBEGF (heparin binding EGF like growth factor): enables, IDA PMID:8702723; IEA
- HLA-C (major histocompatibility complex, class I, C): enables, IDA (part of positive regulation of natural killer cell mediated cytotoxicity; occurs in extracellular region; has input CD160; directly positively regulates MHC class I receptor activity) PMID:12486241
- HLA-E (major histocompatibility complex, class I, E): enables, IDA (directly positively regulates HLA-A specific activating MHC class I receptor activity) PMID:25631937
- HMGB1 (high mobility group box 1): enables, IDA (directly positively regulates transmembrane signaling receptor activity) PMID:17568691; IEA
- HSPA1A (heat shock protein family A (Hsp70) member 1A): enables, IDA (occurs in extracellular region; directly positively regulates transmembrane signaling receptor activity) PMID:17568691; IDA (occurs in extracellular region; directly positively regulates tumor necrosis factor receptor activity) PMID:26183779
- HSPA8 (heat shock protein family A (Hsp70) member 8): enables, IDA (part of positive regulation of cell migration; has input IGSF8; directly positively regulates signaling receptor activity) PMID:17785435
- IAPP (islet amyloid polypeptide): enables, IDA (part of amylin receptor signaling pathway) PMID:22500019; ISS; IEA
- ICAM1 (intercellular adhesion molecule 1): enables, IDA (directly positively regulates cell adhesion receptor activity) PMID:12526797; IDA (part of cell-cell adhesion mediated by integrin; part of leukocyte adhesion to vascular endothelial cell; has input integrin alphaM-beta2 complex) PMID:1980124; IDA (part of cell-cell adhesion mediated by integrin; occurs in plasma membrane; has input integrin alphaL-beta2 complex; directly positively regulates cell adhesion receptor activity) PMID:3340213; IBA
- ICAM2 (intercellular adhesion molecule 2): enables, IDA (part of dendritic cell migration; has input CD209) PMID:11017109; IDA (part of cell adhesion mediated by integrin; has input integrin alphaL-beta2 complex) PMID:2497351; IDA (has input integrin alphaL-beta2 complex) PMID:2577025; IBA
- ICAM3 (intercellular adhesion molecule 3): enables, IDA (part of leukocyte cell-cell adhesion; part of immature T cell proliferation; has input CD209; directly positively regulates cell adhesion receptor activity) PMID:10721994; IDA PMID:1448173; IDA (part of cell-cell adhesion mediated by integrin; has input integrin alphaL-beta2 complex) PMID:1448173; IBA
- ICAM4 (intercellular adhesion molecule 4 (Landsteiner-Wiener blood group)): enables, IDA (part of cell-cell adhesion mediated by integrin; has input integrin alphaIIb-beta3 complex) PMID:12477717; IDA (part of phagocytosis; part of leukocyte cell-cell adhesion; part of cell-cell adhesion mediated by integrin; has input integrin alphaX-beta2 complex) PMID:16985175; IBA
- ICAM5 (intercellular adhesion molecule 5): enables, ISS; IBA; IEA
- ICOSLG (inducible T cell costimulator ligand): enables, IDA (has input ICOS; directly positively regulates signaling receptor activity) PMID:33033255
- IGF2 (insulin like growth factor 2): enables, ISS (part of insulin receptor signaling pathway); IEA
- IGFBP5 (insulin like growth factor binding protein 5): enables, IDA (part of cell population proliferation; occurs in extracellular region; has input ROR1; directly positively regulates signaling receptor activity) PMID:36949068
- IGFBP7 (insulin like growth factor binding protein 7): enables, IDA (part of angiogenesis; occurs in extracellular region; has input CD93; directly positively regulates signaling receptor activity) PMID:38218180; IBA
- IL17D (interleukin 17D): enables, IDA PMID:12097364
- INS (insulin): enables, IDA (has input INSR) PMID:29512653; IDA (part of insulin receptor signaling pathway) PMID:8702995
- ITPRIPL1 (ITPRIP like 1): enables, IDA (part of negative regulation of T cell receptor signaling pathway; occurs in plasma membrane; has input CD3E; directly negatively regulates transmembrane signaling receptor activity) PMID:38614099
- IZUMO1 (izumo sperm-oocyte fusion 1): enables, ISS (has input IZUMO1R; directly positively regulates signaling receptor activity); IBA
- KISS1 (KiSS-1 metastasis suppressor): enables, IDA (part of phospholipase C-activating G protein-coupled receptor signaling pathway; has input KISS1R; directly positively regulates G protein-coupled receptor activity) PMID:11457843; IDA (part of phospholipase C-activating G protein-coupled receptor signaling pathway; has input KISS1R) PMID:18772143
- LAMA1 (laminin subunit alpha 1): contributes to, ISS (part of positive regulation of skeletal muscle acetylcholine-gated channel clustering; occurs in extracellular matrix; has input DAG1; directly positively regulates laminin receptor activity) | enables, ISS (part of negative regulation of muscle cell apoptotic process; part of positive regulation of phosphatidylinositol 3-kinase/protein kinase B signal transduction; occurs in myotube; occurs in extracellular matrix; has input DAG1); ISS (part of positive regulation of Rac protein signal transduction; has input DAG1; directly positively regulates laminin receptor activity); IEA
- LAMA5 (laminin subunit alpha 5): enables, IDA (part of cell adhesion; has input BCAM; directly positively regulates laminin receptor activity) PMID:15975931
- LAMB1 (laminin subunit beta 1): contributes to, ISS (part of positive regulation of skeletal muscle acetylcholine-gated channel clustering; occurs in extracellular matrix; has input DAG1; directly positively regulates laminin receptor activity) | enables, IEA
- LAMC1 (laminin subunit gamma 1): contributes to, ISS (part of positive regulation of skeletal muscle acetylcholine-gated channel clustering; occurs in extracellular matrix; has input DAG1; directly positively regulates laminin receptor activity)
- LGALS1 (galectin 1): enables, IDA (part of negative regulation of T-helper 17 cell lineage commitment; directly positively regulates transmembrane signaling receptor activity) PMID:24752896
- LGALS9 (galectin 9): enables, IDA (part of negative regulation of T-helper 1 type immune response; has input HAVCR2; directly positively regulates transmembrane signaling receptor activity) PMID:16286920; IDA (directly positively regulates signaling receptor activity) PMID:16286920
- LGI1 (leucine rich glioma inactivated 1): enables, ISS (part of positive regulation of synaptic transmission; has input ADAM22; directly positively regulates signaling receptor activity); IEA
- LRPAP1 (LDL receptor related protein associated protein 1): enables, IDA PMID:11294867
- MICA (MHC class I polypeptide-related sequence A): enables, IDA (has input KLRK1; directly positively regulates signaling receptor activity) PMID:11777960
- MMRN2 (multimerin 2): enables, IDA (has input CD93; directly positively regulates signaling receptor activity) PMID:28671670; IBA
- MT-RNR2 (mitochondrially encoded 16S RNA): enables, IDA (part of negative regulation of neuron apoptotic process; has input plasma membrane signaling receptor complex; directly positively regulates signaling receptor activity) PMID:19386761
- NCR3LG1 (natural killer cell cytotoxicity receptor 3 ligand 1): enables, IDA (part of NK T cell activation; occurs in plasma membrane; has input NCR3) PMID:19528259
- NECTIN2 (nectin cell adhesion molecule 2): enables, IDA (part of natural killer cell mediated cytotoxicity; has input CD226) PMID:15607800; IDA (part of negative regulation of natural killer cell mediated cytotoxicity; occurs in plasma membrane; has input TIGIT; directly positively regulates signaling receptor activity) PMID:28515320; IBA; IEA
- NECTIN4 (nectin cell adhesion molecule 4): enables, IDA (part of negative regulation of natural killer cell mediated cytotoxicity; occurs in plasma membrane; has input TIGIT) PMID:32503945
- NRG1 (neuregulin 1): enables, IDA PMID:19632177; IDA PMID:28822966; IDA PMID:8702723
- NRG3 (neuregulin 3): enables, IDA PMID:12466964; IEA
- NRG4 (neuregulin 4): enables, IDA PMID:23033483; IEA
- NTS (neurotensin): enables, IDA PMID:11294867; IBA
- NXNL1 (nucleoredoxin like 1): enables, IDA (part of photoreceptor cell maintenance; has input BSG; directly positively regulates signaling receptor activity) PMID:25957687
- PDCD1LG2 (programmed cell death 1 ligand 2): enables, IDA (part of negative regulation of T cell receptor signaling pathway; part of negative regulation of T cell activation; has input PDCD1; directly positively regulates non-membrane spanning protein tyrosine kinase activity) PMID:11224527; IBA
- PECAM1 (platelet and endothelial cell adhesion molecule 1): enables, IDA (has input CD38; directly positively regulates signaling receptor activity) PMID:9551996
- PENK (proenkephalin): enables, IDA (has input MRGPRX1; part of sensory perception of itch) PMID:11850634; IDA (has input MRGPRX1; part of sensory perception of itch) PMID:36302898; IDA (part of sensory perception of itch; directly positively regulates G protein-coupled receptor activity) PMID:37591889; IDA (has input MRGPRX1; part of sensory perception of itch) PMID:37591889; 2 more
- PF4 (platelet factor 4): enables, IDA (part of negative regulation of blood coagulation; has input THBD) PMID:9395524
- PGLYRP1 (peptidoglycan recognition protein 1): enables, IDA (occurs in extracellular region; directly positively regulates transmembrane signaling receptor activity) PMID:25595774
- PLAU (plasminogen activator, urokinase): enables, IDA (part of positive regulation of epidermal growth factor receptor signaling pathway; has input ANTXR1; directly positively regulates signaling receptor activity) PMID:30241478
- POMC (proopiomelanocortin): enables, IDA (part of adenylate cyclase-activating G protein-coupled receptor signaling pathway; occurs in extracellular region; has input MC2R) PMID:1325670; IDA (has input MC5R) PMID:19428994; IDA (part of adenylate cyclase-activating G protein-coupled receptor signaling pathway; occurs in extracellular region; has input MC4R) PMID:8392067; IDA (occurs in extracellular region; has input MC5R) PMID:8396929; 6 more
- PTH (parathyroid hormone): enables, IMP (has input PTH1R) PMID:11604398; IEA
- PVR (PVR cell adhesion molecule): enables, IDA (part of negative regulation of natural killer cell mediated cytotoxicity; has input PVR; directly positively regulates signaling receptor activity) PMID:23154388; IDA (directly positively regulates signaling receptor activity) PMID:31253644; IEA
- PYY (peptide YY): enables, IDA PMID:7592910
- RELN (reelin): enables, ISS (occurs in hippocampal neuron); IEA
- SECTM1 (secreted and transmembrane 1): enables, IDA (occurs in plasma membrane; has input CD7; directly positively regulates transmembrane signaling receptor activity) PMID:10652336; IBA
- SELPLG (selectin P ligand): enables, IDA (directly positively regulates signaling receptor activity) PMID:7505206
- SEMA3E (semaphorin 3E): enables, IDA (part of negative regulation of neuron apoptotic process; part of semaphorin-plexin signaling pathway) PMID:25985275
- SEMA4D (semaphorin 4D): enables, ISS (occurs in osteoblast); IEA
- SEMA6D (semaphorin 6D): enables, ISS; IEA
- SFRP2 (secreted frizzled related protein 2): enables, ISS; IEA
- TAC1 (tachykinin precursor 1): enables, IDA PMID:12716968; IDA (has input TACR1) PMID:1718267; IDA (has input TACR2; directly positively regulates substance K receptor activity) PMID:35882833; ISS (part of phospholipase C-activating tachykinin receptor signaling pathway; occurs in extracellular region; has input TACR2)
- TAC3 (tachykinin precursor 3): enables, IDA (has input TACR3; directly positively regulates neuromedin K receptor activity) PMID:37391393; IDA (part of phospholipase C-activating tachykinin receptor signaling pathway; has input TACR3; directly positively regulates neuromedin K receptor activity) PMID:37391393
- TAC4 (tachykinin precursor 4): enables, IDA PMID:12716968
- TAFA1 (TAFA chemokine like family member 1): enables, ISS; IBA; IEA
- TAFA4 (TAFA chemokine like family member 4): enables, ISS; IBA; IEA
- TAFA5 (TAFA chemokine like family member 5): enables, IPI with S1PR2 PMID:29453251; IBA
- TGFA (transforming growth factor alpha): enables, IDA PMID:8702723; IEA
- TNFRSF14 (TNF receptor superfamily member 14): enables, IDA (part of negative regulation of T cell proliferation; has input BTLA; directly positively regulates signaling receptor activity) PMID:15568026
- ULBP1 (UL16 binding protein 1): enables, IDA PMID:15051759; IBA
- ULBP2 (UL16 binding protein 2): enables, IDA (has input KLRK1; directly positively regulates signaling receptor activity) PMID:11777960; IBA
- VEGFA (vascular endothelial growth factor A): enables, IPI with PDGFRB (has input PDGFRB) PMID:17470632; IPI with PDGFRA (has input PDGFRA) PMID:17470632; IPI with UniProtKB:P35918 PMID:20660291; IMP (part of positive regulation of cell migration involved in sprouting angiogenesis; occurs in endothelial cell of umbilical vein; part of vascular endothelial growth factor signaling pathway; part of branching involved in blood vessel morphogenesis; occurs in umbilical vein endothelium) PMID:23083510
- WNT1 (Wnt family member 1): enables, IC PMID:19778454; NAS (part of canonical Wnt signaling pathway; has input FZD1) PMID:23461676; IDA PMID:28733458; IEA
- WNT10A (Wnt family member 10A): enables, IDA PMID:28733458
- WNT10B (Wnt family member 10B): enables, IC PMID:17761539
- WNT2 (Wnt family member 2): enables, IDA (part of Wnt signaling pathway) PMID:10557084; IMP PMID:17948129
- WNT3 (Wnt family member 3): enables, IDA (part of Wnt signaling pathway) PMID:10557084; IC PMID:18044981; IDA PMID:28733458
- WNT3A (Wnt family member 3A): enables, IDA (part of heart development; part of canonical Wnt signaling pathway) PMID:19736317; IDA PMID:20723538; IDA PMID:28733458; IEA
- WNT4 (Wnt family member 4): enables, IDA PMID:16959810
- WNT5A (Wnt family member 5A): enables, IC PMID:18174455
- WNT7A (Wnt family member 7A): enables, IC (occurs in corneal epithelial cell) PMID:15802269; IDA PMID:18986540; IDA PMID:28733458
- WNT7B (Wnt family member 7B): enables, IDA PMID:28733458
- WNT8A (Wnt family member 8A): enables, NAS PMID:11408932; IDA PMID:28733458
- WNT8B (Wnt family member 8B): enables, IDA PMID:28733458
- WNT9A (Wnt family member 9A): enables, IDA PMID:28733458
- WNT9B (Wnt family member 9B): enables, IDA PMID:28733458
- ZP3 (zona pellucida glycoprotein 3): enables, ISS

Genes annotated directly: enables, IEA (25):
- CCK (cholecystokinin)
- EPGN (epithelial mitogen)
- VEGFD (vascular endothelial growth factor D)
- GIP (gastric inhibitory polypeptide)
- IGF1 (insulin like growth factor 1)
- CORT (cortistatin)
- BMP2 (bone morphogenetic protein 2)
- IL1B (interleukin 1 beta)
- EDN1 (endothelin 1)
- PDGFA (platelet derived growth factor subunit A)
- F2RL2 (coagulation factor II thrombin receptor like 2)
- PGF (placental growth factor)
- CALCA (calcitonin related polypeptide alpha)
- HMGB1P1 (high mobility group box 1 pseudogene 1)
- VEGFB (vascular endothelial growth factor B)
- VEGFC (vascular endothelial growth factor C)
- FN1 (fibronectin 1)
- SST (somatostatin)
- TNF (tumor necrosis factor)
- IL18 (interleukin 18)
- CALCB (calcitonin related polypeptide beta)
- PNOC (prepronociceptin)
- TNFSF11 (TNF superfamily member 11)
- PDGFB (platelet derived growth factor subunit B)
- NODAL (nodal growth differentiation factor)

Genes annotated directly: enables, IBA (23):
C1QA, C1QB, C1QC, C1QTNF2, C1QTNF5, C1QTNF7, CLEC2A, CLEC2D, EMILIN1, GREM2, IGFBPL1, INSL5, KAZALD1, MMRN1, NBL1, RAET1E, RAET1G, RAET1L, RLN3, TAFA2, TAFA3, TNFSF4, ULBP3

Complexes and other annotated entities (1):
- Vascular endothelial growth factor A complex: enables, IMP PMID:23083510

Identifier: GO:0048018
Synonyms: signaling receptor ligand activity
Parent terms: is a signaling receptor activator activity
Child terms with annotated genes: opioid peptide activity (4); cytokine activity (216); hormone activity (134); growth factor activity (139); morphogen activity (9); death receptor agonist activity (2); chemoattractant activity (42); chemorepellent activity (29); neuropeptide activity (38)
